Gene list: IL13
Species: Homo sapiens
Database: Harmonizome dataset MSigDB Cancer Gene Co-expression Modules
Description: interleukin 13. This gene encodes an immunoregulatory cytokine produced primarily by activated Th2 cells. This cytokine is involved in several stages of B-cell maturation and differentiation. It up-regulates CD23 and MHC class II expression, and promotes IgE isotype switching of B cells. This cytokine down-regulates macrophage activity, thereby inhibits the production of pro-inflammatory cytokines and chemokines. This cytokine is found to be critical to the pathogenesis of allergen-induced asthma but operates through mechanisms independent of IgE and eosinophils. This gene, IL3, IL5, IL4, and CSF2 form a cytokine gene cluster on chromosome 5q, with this gene particularly close to IL4. [provided by RefSeq, Jul 2008] (NCBI Entrez Gene Database, 3596)
Link: http://www.broadinstitute.org/gsea/msigdb/cards/MORF_IL13
Set type: co-expressed gene
Association: gene-gene associations by co-expression of genes across collections of microarray samples
Measurement: gene expression by microarray or RNA-seq

Genes (233):
AANAT ABCB10 ABCC8 ABO ACACB ADCY3 AFF2 AGPS AMMECR1 AOC4P AQP5 AQP7 ARHGEF12 ARL3 ASB4 ATP6V0A2 ATP6V1B1 ATRX BAHD1 BCL2 BMP10 BNIP1 BRCA1 BRD1 C1orf216
CACNB1 CACNB2 CAMK2G CASP10 CCKAR CD3E CD6 CDC73 CDYL CELA2B CLPX CMA1 CNKSR1 COL19A1 COLQ COX6A2 CRHR1 CTRL CXCR3 CYP11A1 CYP2D6 CYP2E1 DGCR5 DKK4 DNAJC16
DOCK1 DPT DRC3 DTX4 ECE1 ECE2 ELAVL2 ENTREP1 EPHB2 ERC1 ERCC4 ESR1 EXTL3 FIG4 FLJ16124 FLT1 FNTB FOSL1 FPR2 FRYL FUT6 GABRB2 GJB5 GLE1 GNPAT
GPATCH8 GPR15 GPR18 GPR19 GRIK5 GRIP2 GTSE1 HCRT HNF1A HOXA11 HOXD13 HOXD4 HSD17B3 HTR1B HTR3A HTR4 HTR7 IFT27 IGKV7-3 IKBKE IL11RA IL13 IL16 INPP5E IRF2
IRS2 ITIH3 ITIH4 ITPR2 IVL JAG1 JRK KANK2 KANK3 KCNJ4 KIAA0586 KLHL18 KRR1 KRT2 KRT33A KRT86 LBP LCOR LPGAT1 LRCH4 LTBP4 LY9 MAGEA9 MC2R MC5R
MFN1 MSH3 MSL3 MSX1 MT4 MYOZ3 NCKIPSD NF1 NOS2 NPFF NPHP4 NR1I2 NR2C1 NR2F1 NRP2 NRTN NRXN1 OPRL1 OSBP P2RY10 PARVB PAX9 PAXIP1 PDE4A PGM3
PHF10 PHLDB1 PIGB PIGR PIK3C2A PIK3CB PLEKHB1 POFUT2 POLR2K POLR3D POU6F1 POU6F2 PPP1R1A PPP2R5B PRKACA PSG1 PSMF1 PVR RAD51D RAP1A RAP2C RBBP8 RREB1 RUNX1 RUNX2
RXRG S100A5 SCAMP1 SCAPER SERPINA4 SEZ6L SGCD SGPL1 SIM2 SLC16A5 SLC18A1 SLC22A6 SLC24A1 SLC2A1 SLC30A3 SLC33A1 SLC4A3 SLC6A11 SPEF1 SSTR5 STK17A SULT2B1 SULT4A1 SYNJ2 SYT5
TAF5L TANC2 TBC1D22A TBX19 TBX5 TENM4 TFDP2 TIE1 TJP1 TMEM11 TMEM94 TNFRSF25 TNIK TSSK2 TUBGCP4 UBE4B UPK1A UTRN WBP4 WDR62 ZBTB14 ZBTB22 ZBTB40 ZNF133 ZNF134
ZNF157 ZNF200 ZNF266 ZNF292 ZNF500 ZNF592 ZNF710 ZP2
